NBPF6 (Homo sapiens): relations recorded in curated interaction databases

NBPF6 interacts with APEX1 (BioGRID) [PMID 28986522]; AQP1 (BioGRID) [PMID 32296183]; ENKD1 (BioGRID) [PMID 32296183]; FHL2 (BioGRID) [PMID 32296183]; PARVG (BioGRID) [PMID 32296183].